Curated Gene Ontology annotations of one organism
Evidence codes: IDA direct assay

light-dependent chlorophyll biosynthetic process (biological process, GO:0036067)
- chlF (Light-dependent chlorophyll f synthase): involved in, IDA PMID:27386923

Organism: Chlorogloeopsis fritschii PCC 9212
